# androgen receptor signaling pathway

Organism: Mus musculus
Source: miEAA, miRPathDB GO Biological process mature

microRNAs (2):
- mmu-miR-503-5p
- mmu-miR-664-3p
